Organism: Mus musculus
Source: miEAA, miRPathDB GO Biological process mature

microRNAs (13):
- mmu-miR-133b-3p
- mmu-miR-1932
- mmu-miR-7085-3p
- mmu-miR-1191b-3p
- mmu-miR-100-3p
- mmu-miR-7650-3p
- mmu-miR-369-5p
- mmu-miR-3080-3p
- mmu-miR-540-5p
- mmu-miR-1960
- mmu-miR-450a-5p
- mmu-miR-34b-3p
- mmu-miR-1936

microRNA set: cellular metabolic process
